# Lycopene

Organism: Homo sapiens
Source: Enrichr library PhenGenI Association 2021
Set type: genes mapped to variants associated with a trait
Resource: https://www.ncbi.nlm.nih.gov/gap/phegeni

Genes (61):
- ARMC10P1 (armadillo repeat containing 10 pseudogene 1)
- ART2P (ADP-ribosyltransferase 2, pseudogene)
- BPNT2 (3'(2'), 5'-bisphosphate nucleotidase 2)
- C1QL2 (complement C1q like 2)
- CAND2 (cullin associated and neddylation dissociated 2 (putative))
- CASC18 (cancer susceptibility 18)
- CBLN2 (cerebellin 2 precursor)
- CD86 (CD86 molecule)
- CDV3 (CDV3 homolog)
- CENPP (centromere protein P)
- CITED4 (Cbp/p300 interacting transactivator with ED-rich tail 4)
- CNTN5 (contactin 5)
- COL25A1 (collagen type XXV alpha 1 chain)
- CTPS1 (CTP synthase 1)
- DHX33 (DEAH-box helicase 33)
- DLEU7 (deleted in lymphocytic leukemia 7)
- DRD2 (dopamine receptor D2)
- FAM135B (family with sequence similarity 135 member B)
- FAT1P1 (FAT atypical cadherin 1 pseudogene 1)
- G6PC2 (glucose-6-phosphatase catalytic subunit 2)
- GAS1 (growth arrest specific 1)
- GTSCR1 (Gilles de la Tourette syndrome chromosome region, candidate 1)
- HECW1 (HECT, C2 and WW domain containing E3 ubiquitin protein ligase 1)
- HLF (HLF transcription factor, PAR bZIP family member)
- IGSF11 (immunoglobulin superfamily member 11)
- IGSF21 (immunoglobin superfamily member 21)
- ILDR1 (immunoglobulin like domain containing receptor 1)
- LINC00670 (long independently transcribed non-coding RNA 670)
- LMX1B (LIM homeobox transcription factor 1 beta)
- LOC100506473
- LOC101926968 (uncharacterized LOC101926968)
- LRRC74BNL (LRRC74B N-terminal like)
- LZTR1 (leucine zipper like post translational regulator 1)
- MC3R (melanocortin 3 receptor)
- MIR744 (microRNA 744)
- MYO3B (myosin IIIB)
- NRON (non-coding repressor of NFAT)
- ONECUT2 (one cut homeobox 2)
- PDE2A (phosphodiesterase 2A)
- PRKN (parkin RBR E3 ubiquitin protein ligase)
- PTMAP8 (prothymosin alpha pseudogene 8)
- RNA5SP487 (RNA, 5S ribosomal pseudogene 487)
- RPL34P26 (ribosomal protein L34 pseudogene 26)
- RPL37P6 (ribosomal protein L37 pseudogene 6)
- RPS11P1 (ribosomal protein S11 pseudogene 1)
- RPS6P13 (ribosomal protein S6 pseudogene 13)
- SETD7 (SET domain containing 7, histone lysine methyltransferase)
- SPG11 (SPG11 vesicle trafficking associated, spatacsin)
- SPRED1 (sprouty related EVH1 domain containing 1)
- ST13P3 (ST13, Hsp70 interacting protein pseudogene 3)
- ST8SIA3 (ST8 alpha-N-acetyl-neuraminide alpha-2,8-sialyltransferase 3)
- STEAP3 (STEAP3 metalloreductase)
- SVIL2P (supervillin family member 2, pseudogene)
- TANC2 (tetratricopeptide repeat, ankyrin repeat and coiled-coil containing 2)
- THAP7 (THAP domain containing 7)
- THAP7-AS1 (THAP7 antisense RNA 1)
- TMCO5A (transmembrane and coiled-coil domains 5A)
- TNS1 (tensin 1)
- TSLIG2 (tRNA splicing ligase complex subunit 2)
- WDR82P1 (WD repeat domain 82 pseudogene 1)
- ZNF438 (zinc finger protein 438)
